Cornelia De Lange Syndrome
Homo sapiens, DisGeNET, curated associations

UMLS: C0270972
Class: Disease or Syndrome

Associated genes (8):
- NIPBL (NIPBL cohesin loading factor): score 0.90; CLINGEN, CTD; 8 papers
- RAD21 (RAD21 cohesin complex component): score 0.70; CLINGEN, CTD, ORPHANET; 9 papers
- HDAC8 (histone deacetylase 8): score 0.60; CLINGEN, ORPHANET; 5 papers
- SMC1A (structural maintenance of chromosomes 1A): score 0.40; CTD; 0 papers
- SMC3 (structural maintenance of chromosomes 3): score 0.40; CTD; 0 papers
- BRD4 (bromodomain containing 4): score 0.33; CTD; 1 papers
- KMT2A (lysine methyltransferase 2A): score 0.31; ORPHANET; 1 papers
- SETD5 (SET domain containing 5): score 0.30; ORPHANET; 1 papers
